Organism: Caenorhabditis elegans
Source: WormBase phenotype annotations

Genes whose perturbation gives this phenotype (12):
- sqt-3 (Collagen triple helix repeat protein;Cuticle collagen 1): (allele) WBPaper00000465
- dpy-3 (Nematode cuticle collagen N-terminal domain-containing protein): (allele) WBPaper00000465
- dpy-7 (Cuticle collagen dpy-7): (allele) WBPaper00000465
- sqt-2 (Nematode cuticle collagen N-terminal domain-containing protein): (allele) WBPaper00000465
- F53G12.18 (Nematode cuticle collagen N-terminal domain-containing protein): (RNAi) WBPaper00004841
- sqt-1 (Cuticle collagen sqt-1): (allele) WBPaper00000465
- bli-3 (Dual oxidase 1): (RNAi) WBPaper00004841
- dpy-8 (Nematode cuticle collagen N-terminal domain-containing protein): (allele) WBPaper00000465
- T14B4.19 (Tantalus domain-containing protein): (allele) WBPaper00000465
- dpy-2 (Cuticle collagen dpy-2): (allele) WBPaper00000465
- nhr-25 (Nuclear hormone receptor family member nhr-25): (RNAi) WBPaper00024664
- duox-2 (NAD(P)H oxidase (H2O2-forming)): (RNAi) WBPaper00004841

Phenotype: struts variant
Animals exhibit variations in the quantity or patterning of electron-dense columnar structures that join the basal and cortical cuticle layers, from that observed in control animals.
Identifier: WBPhenotype:0001515
Parent terms: is a cuticle morphology variant; is a cell component morphology variant
